# Leukocyte inclusion bodies

Organism: Homo sapiens
Source: Human Phenotype Ontology gene annotations

The presence of intraceullar inclusion bodies (aggregates of stainable substances, usually proteins) in leukocytes.

Genes with this phenotype in their diseases (1):
- MYH9 (myosin heavy chain 9): macrothrombocytopenia and granulocyte inclusions with or without nephritis or sensorineural hearing loss (OMIM:155100, 10/10)

Identifier: HP:0040235
Synonyms: Dohle-like leukocyte inclusion bodies; Inclusion bodies in leukocytes
Parent terms: is a Neutrophil inclusion bodies
